Relations of Homo sapiens PSMC2 in curated interaction databases, through Pathway Commons

PSMC2 interacts with AAR2 (BioGRID) [PMID 28515276]; AARSD1 (IntAct) [PMID 25036637]; ABCE1 (BioGRID) [PMID 25659154]; ABRAXAS2 (IntAct) [PMID 19214193]; ACACA (BioGRID) [PMID 35831314]; ACADM (BioGRID) [PMID 26344197]; ACBD5 (BioGRID) [PMID 34079125]; ACE2 (BioGRID) [PMID 36057605, 36584595]; ADRM1 (IntAct/BioGRID/HPRD) [PMID 16990800, 22863883, 24811749, 26186194, 26344197, 27114451 and 3 more]; AHR (BioGRID) [PMID 17392787]; AIFM1 (BioGRID) [PMID 33961781]; AKAP1 (BioGRID) [PMID 34079125]; AKIRIN2 (BioGRID) [PMID 34711951]; ALDH1L1 (BioGRID) [PMID 29979702]; AMBRA1 (BioGRID) [PMID 25499913]; AMFR (IntAct/BioGRID) [PMID 22119785]; ANAPC2 (BioGRID) [PMID 34079125]; ANLN (BioGRID) [PMID 31586073]; AR (BioGRID) [PMID 32814769]; ARAF (BioGRID) [PMID 29777862]; ARHGEF12 (BioGRID) [PMID 35271311]; ASXL1 (IntAct/BioGRID) [PMID 27705803]; ATG16L1 (BioGRID) [PMID 37689310]; ATG4C (IntAct/BioGRID) [PMID 20562859]; ATG7 (BioGRID) [PMID 35831314].
PSMC2 interacts with ATOH1 (BioGRID) [PMID 27542412]; ATP1A1 (BioGRID) [PMID 35681168]; ATXN3 (BioGRID) [PMID 30455355]; ATXN7 (BioGRID) [PMID 11734547]; AURKB (BioGRID) [PMID 31586073]; BABAM1 (IntAct) [PMID 19214193]; BAG3 (BioGRID) [PMID 23824909]; BAP1 (IntAct/BioGRID) [PMID 27705803, 35446349]; BMI1 (IntAct) [PMID 34316702]; BORCS6 (BioGRID) [PMID 34079125]; BRCA1 (BioGRID) [PMID 26831064]; BRD4 (BioGRID) [PMID 31239290]; C9orf78 (BioGRID) [PMID 35241646]; CAD (BioGRID) [PMID 22939629, 26344197, 35831314]; CANX (BioGRID) [PMID 26344197]; CAPZB (BioGRID) [PMID 35271311]; CCAR2 (BioGRID) [PMID 35831314]; CCDC74A (BioGRID) [PMID 33961781]; CCDC74B (IntAct/BioGRID) [PMID 26186194, 28514442, 33961781]; CCDC92 (IntAct/BioGRID) [PMID 28514442, 33961781]; CCND2 (BioGRID) [PMID 27371349]; CCNF (BioGRID) [PMID 33729478, 36114006]; CCT2 (BioGRID) [PMID 26344197]; CCT3 (BioGRID) [PMID 26344197]; CCT4 (BioGRID) [PMID 26344197].
PSMC2 interacts with CCT6A (BioGRID) [PMID 26344197]; CCT6B (BioGRID) [PMID 26344197]; CCT8 (BioGRID) [PMID 22939629, 26344197]; CD74 (IntAct/BioGRID) [PMID 30833792]; CDC5L (IntAct/BioGRID) [PMID 20467437]; CDC73 (BioGRID) [PMID 27462432]; CDKN1A (IntAct/BioGRID) [PMID 27107012]; CEP55 (BioGRID) [PMID 30217970]; CEP85 (BioGRID) [PMID 26472760]; CFTR (IntAct/BioGRID) [PMID 26618866, 31324722, 36012204]; CHMP5 (BioGRID) [PMID 35831314]; CIITA (BioGRID) [PMID 20351748]; CLEC2B (BioGRID) [PMID 33961781]; CLIP1 (BioGRID) [PMID 22863883]; CNOT7 (BioGRID) [PMID 30217970]; COLEC10 (HPRD) [PMID 16236267]; COPS2 (IntAct) [PMID 19214193]; COPS3 (IntAct) [PMID 19214193]; COPS4 (IntAct) [PMID 19214193]; COPS5 (IntAct/BioGRID) [PMID 19214193, 31950832]; COPS6 (IntAct) [PMID 19214193]; COPS7A (IntAct) [PMID 19214193]; COPS8 (IntAct) [PMID 19214193]; COX7A2 (BioGRID) [PMID 26186194]; CRY2 (BioGRID) [PMID 25756610].
PSMC2 interacts with CTBP1 (IntAct) [PMID 31041561]; CUL3 (IntAct/BioGRID) [PMID 21145461, 35563538]; CYLD (BioGRID) [PMID 27591049]; DCLRE1B (HPRD) [PMID 16990800]; DCTN2 (BioGRID) [PMID 22939629, 34079125]; DDB1 (IntAct) [PMID 19214193]; DDI1 (BioGRID) [PMID 27114451]; DDI2 (BioGRID) [PMID 27114451]; DDRGK1 (BioGRID) [PMID 32807901]; DDX46 (BioGRID) [PMID 35831314]; DERL1 (BioGRID) [PMID 28137758]; DESI1 (BioGRID) [PMID 29666234]; DHRS9 (HPRD) [PMID 14743216, 16990800, 17911097]; DNAJA1 (BioGRID) [PMID 26344197]; DNAJA4 (BioGRID) [PMID 26344197]; DNM1L (IntAct/BioGRID) [PMID 29128334]; DUSP16 (IntAct/BioGRID) [PMID 28330616]; DUSP4 (IntAct/BioGRID) [PMID 31980649]; ECPAS (IntAct/BioGRID) [PMID 20682791, 24811749, 35271311]; EGLN3 (BioGRID) [PMID 26972000]; EIF4G1 (BioGRID) [PMID 35831314]; ELOC (HPRD) [PMID 16990800]; EP300 (BioGRID) [PMID 30110629]; ESR1 (IntAct) [PMID 25604459]; ESR2 (IntAct/BioGRID) [PMID 25604459, 29509190].
PSMC2 interacts with EZH2 (BioGRID) [PMID 36517590]; FAF1 (BioGRID) [PMID 28443643]; FBXO6 (BioGRID) [PMID 22268729]; FKBP8 (BioGRID) [PMID 17573772]; FNDC3A (BioGRID) [PMID 32963011]; FTSJ3 (BioGRID) [PMID 26344197]; FZR1 (BioGRID) [PMID 33306668]; G3BP1 (IntAct) [PMID 34901782]; GAPVD1 (BioGRID) [PMID 35831314]; GFPT1 (BioGRID) [PMID 26344197]; GH1 (IntAct) [PMID 17353931]; GLI2 (IntAct/BioGRID) [PMID 35140242]; GOLGA4 (BioGRID) [PMID 35831314]; GOPC (BioGRID) [PMID 35831314]; GRB2 (BioGRID) [PMID 19380743]; GRK5 (BioGRID) [PMID 22952844]; GSK3B (BioGRID) [PMID 31037147]; GTF2B (BioGRID/HPRD) [PMID 11118327]; GTF2F1 (BioGRID/HPRD) [PMID 11118325, 11118327]; GTF2H1 (BioGRID/HPRD) [PMID 11118327]; HDAC1 (BioGRID) [PMID 35831314]; HERC2 (BioGRID) [PMID 33961781]; HERC3 (BioGRID) [PMID 26476452]; HEXIM1 (BioGRID) [PMID 29845934]; HIF1AN (IntAct/BioGRID) [PMID 26972000].
PSMC2 interacts with HSP90AB1 (BioGRID) [PMID 35831314]; HSPA4 (BioGRID) [PMID 21767633]; HSPA5 (BioGRID) [PMID 35831314]; HSPH1 (BioGRID) [PMID 35831314]; HUWE1 (IntAct/BioGRID) [PMID 19214193, 25147182]; IKBKE (IntAct) [PMID 17353931]; INSIG2 (BioGRID) [PMID 19815544]; IPO4 (BioGRID) [PMID 26344197]; JUN (IntAct) [PMID 25609649]; KCNK3 (IntAct) [PMID 36012204]; KCNQ1 (HPRD) [PMID 14743216]; KIF14 (BioGRID) [PMID 31586073]; KIF5B (BioGRID) [PMID 35831314]; KLC1 (BioGRID) [PMID 35831314]; KLF11 (IntAct) [PMID 32814053]; KLF16 (IntAct/BioGRID) [PMID 35140242]; KLF8 (IntAct/BioGRID) [PMID 35140242]; KPNA6 (BioGRID) [PMID 26344197]; KRT19 (BioGRID) [PMID 34079125]; L3MBTL1 (IntAct/BioGRID) [PMID 27705803]; LAMTOR1 (BioGRID) [PMID 34079125]; LARP7 (BioGRID) [PMID 29845934]; LDHA (BioGRID) [PMID 26344197]; LDHB (BioGRID) [PMID 26344197]; LIMA1 (BioGRID) [PMID 35831314].
PSMC2 interacts with LMBR1L (BioGRID) [PMID 31073040]; LRPPRC (BioGRID) [PMID 35831314]; LRRC57 (BioGRID) [PMID 35271311]; LRRFIP2 (BioGRID) [PMID 35831314]; LRRK2 (IntAct) [PMID 31046837]; MAF (BioGRID) [PMID 32842143]; MAGEA9 (BioGRID) [PMID 33961781]; MAGEA9B (BioGRID) [PMID 33961781]; MAP3K5 (BioGRID) [PMID 20843792]; MAPK6 (IntAct/BioGRID) [PMID 26972000]; MAPT (IntAct/BioGRID) [PMID 15953362, 26269332, 32812023, 35063084]; MBD2 (BioGRID) [PMID 35831314]; MCFD2 (BioGRID) [PMID 26344197]; MECOM (BioGRID) [PMID 30462309]; MEPCE (BioGRID) [PMID 29845934]; METTL14 (BioGRID) [PMID 36597993]; MFN2 (BioGRID) [PMID 32877691]; MID1 (BioGRID) [PMID 26748699]; MID2 (BioGRID) [PMID 26748699]; MIDN (BioGRID) [PMID 33961781]; MOB3C (BioGRID) [PMID 37536630]; MPG (IntAct) [PMID 17353931]; MRPS16 (BioGRID) [PMID 22939629]; MSH6 (HPRD) [PMID 16990800]; MTCH1 (BioGRID) [PMID 26344197].
PSMC2 interacts with MTMR1 (IntAct/BioGRID) [PMID 26186194, 28514442, 33961781]; MTREX (BioGRID) [PMID 35831314]; MYC (IntAct/BioGRID) [PMID 17314511, 29467282, 36424410, 36708875]; MYH9 (BioGRID) [PMID 35831314]; MYL12A (BioGRID) [PMID 35831314]; MYLK2 (IntAct/BioGRID) [PMID 31980649]; MYZAP (IntAct/BioGRID/HPRD) [PMID 16169070]; NAA40 (BioGRID) [PMID 33916271]; NAP1L1 (HPRD) [PMID 16990800]; NBEAL2 (IntAct) [PMID 29187380]; NBR1 (BioGRID) [PMID 33545068]; NCAPD3 (IntAct) [PMID 29028794]; NCKAP1 (BioGRID) [PMID 35831314]; NDC80 (BioGRID/HPRD) [PMID 9295362]; NDRG1 (IntAct/BioGRID/HPRD) [PMID 17220478]; NEK2 (BioGRID) [PMID 29863498]; NEURL4 (IntAct/BioGRID) [PMID 26186194, 28514442, 33961781]; NFKB1 (IntAct) [PMID 25609649]; NFS1 (BioGRID) [PMID 26344197]; NFX1 (BioGRID) [PMID 31059266]; NIN (BioGRID) [PMID 28718761]; NOS2 (BioGRID) [PMID 23438482]; NR2C2 (BioGRID) [PMID 30463901]; NTRK1 (BioGRID) [PMID 25921289]; NUP58 (IntAct) [PMID 32814053].
PSMC2 interacts with NXF1 (BioGRID) [PMID 22658674]; OGT (BioGRID) [PMID 32994395]; OPTN (IntAct) [PMID 32814053]; P2RY6 (IntAct/BioGRID) [PMID 30833792]; PAAF1 (IntAct/BioGRID) [PMID 15831487, 17353931, 19214193, 28539385, 33961781, 35271311 and 1 more]; PCDH10 (BioGRID) [PMID 23260144]; PCK1 (BioGRID) [PMID 21726808]; PDCD4 (BioGRID) [PMID 35831314]; PELO (HPRD) [PMID 16990800]; PLEKHA4 (BioGRID) [PMID 31091453]; PMS2 (BioGRID) [PMID 17148452]; POLA2 (BioGRID) [PMID 35831314]; POLR2C (BioGRID) [PMID 34079125]; POLR2M (IntAct/BioGRID/HPRD) [PMID 16169070]; POMP (BioGRID) [PMID 26344197]; PPM1D (IntAct/BioGRID) [PMID 28330616]; PPP2CB (BioGRID) [PMID 35831314]; PPP2R1A (BioGRID) [PMID 35831314]; PPP2R2A (BioGRID) [PMID 35831314]; PPP6C (BioGRID) [PMID 27684187]; PRDM16 (BioGRID) [PMID 30462309]; PRIM1 (BioGRID) [PMID 35831314]; PRKAR2A (BioGRID) [PMID 35831314]; PRKCI (BioGRID) [PMID 35831314]; PRKN (BioGRID) [PMID 23503661, 25666615, 35256949].
PSMC2 interacts with PRMT1 (BioGRID) [PMID 34728620]; PRMT5 (BioGRID) [PMID 35831314]; PRNP (BioGRID) [PMID 36543142]; PRPH (BioGRID) [PMID 34079125]; PSEN1 (IntAct/BioGRID) [PMID 25959826]; PSMA1 (IntAct/BioGRID) [PMID 19490896, 21733848, 22939629, 26344197, 27342858, 29636472 and 3 more]; PSMA2 (IntAct/BioGRID/HPRD) [PMID 16990800, 19193609, 22939629, 23212908, 26344197, 27342858 and 4 more]; PSMA3 (IntAct/BioGRID/HPRD) [PMID 16990800, 22939629, 26344197, 27342858, 29636472, 30479383 and 1 more]; PSMA4 (IntAct/DIP/BioGRID) [PMID 19581590, 22939629, 26344197, 27342858, 29636472, 30479383 and 2 more]; PSMA5 (IntAct/BioGRID/HPRD) [PMID 16990800, 22939629, 26344197, 27342858, 29636472, 30479383 and 2 more]; PSMA6 (IntAct/DIP/BioGRID/HPRD) [PMID 16990800, 19581590, 22939629, 26344197, 27342858, 29636472 and 3 more]; PSMA7 (IntAct/BioGRID/HPRD) [PMID 16990800, 19214193, 22939629, 26344197, 27342858, 28292943 and 4 more]; PSMA8 (BioGRID) [PMID 22939629, 26344197]; PSMB1 (IntAct/BioGRID/HPRD) [PMID 16990800, 22939629, 26344197, 27342858, 29636472, 30479383 and 2 more]; PSMB2 (IntAct/BioGRID) [PMID 22939629, 26344197, 27342858, 29636472, 30479383, 32723828 and 2 more]; PSMB3 (IntAct/BioGRID) [PMID 22939629, 26344197, 27342858, 28514442, 29636472, 30479383 and 3 more]; PSMB4 (IntAct/BioGRID) [PMID 22939629, 26344197, 27342858, 29636472, 30479383, 35271311 and 1 more]; PSMB5 (IntAct/BioGRID/HPRD) [PMID 14743216, 21628461, 22901813, 22939629, 26344197, 27342858 and 3 more]; PSMB6 (IntAct/BioGRID) [PMID 22939629, 26344197, 27342858, 29636472, 30479383, 35271311 and 1 more]; PSMB7 (IntAct/BioGRID/HPRD) [PMID 16990800, 22939629, 26344197, 27342858, 29636472, 30479383 and 2 more]; PSMB8 (BioGRID) [PMID 22939629, 26344197, 35831314]; PSMB9 (IntAct/BioGRID) [PMID 26186194, 28514442, 33961781]; PSMC1 (IntAct/BioGRID/HPRD) [PMID 10625621, 11361004, 14743216, 16990800, 19214193, 19490896 and 19 more]; PSMC3 (IntAct/BioGRID/HPRD) [PMID 9464850, 14743216, 16990800, 19214193, 19490896, 21628461 and 14 more]; PSMC4 (IntAct/BioGRID/HPRD) [PMID 11361004, 16990800, 17353931, 19214193, 19490896, 21628461 and 14 more].
PSMC2 interacts with PSMC5 (IntAct/BioGRID/HPRD) [PMID 9464850, 16763564, 16990800, 19214193, 19490896, 21628461 and 13 more]; PSMC6 (IntAct/BioGRID/HPRD) [PMID 9464850, 16990800, 17911097, 19490896, 22863883, 22901813 and 9 more]; PSMD1 (IntAct/BioGRID) [PMID 19214193, 19490896, 19589775, 21767633, 22863883, 22939629 and 7 more]; PSMD10 (IntAct/BioGRID) [PMID 17353931, 19214193, 19490896, 22939629, 26186194, 26344197 and 4 more]; PSMD11 (IntAct/BioGRID/HPRD) [PMID 16990800, 19214193, 22863883, 22939629, 24811749, 26344197 and 4 more]; PSMD12 (IntAct/BioGRID/HPRD) [PMID 14743216, 16990800, 19214193, 22863883, 22939629, 24811749 and 7 more]; PSMD13 (IntAct/BioGRID/HPRD) [PMID 14743216, 16990800, 17353931, 22863883, 22939629, 24811749 and 6 more]; PSMD14 (IntAct/BioGRID) [PMID 17323924, 19214193, 19615732, 22863883, 22939629, 24811749 and 11 more]; PSMD2 (IntAct/BioGRID/HPRD) [PMID 10625621, 16990800, 19214193, 19490896, 20810900, 22275368 and 13 more]; PSMD3 (IntAct/BioGRID) [PMID 19214193, 22863883, 22939629, 24811749, 26344197, 29636472 and 3 more]; PSMD4 (IntAct/BioGRID/HPRD) [PMID 16990800, 17911097, 21628461, 22863883, 22921402, 22939629 and 11 more]; PSMD5 (IntAct/BioGRID/HPRD) [PMID 10625621, 16189514, 19214193, 19412159, 19490896, 21516116 and 12 more]; PSMD6 (IntAct/BioGRID/HPRD) [PMID 14743216, 16990800, 17353931, 19214193, 22275368, 22863883 and 7 more]; PSMD7 (IntAct/BioGRID/HPRD) [PMID 14743216, 19214193, 19490896, 19615732, 22863883, 22939629 and 6 more]; PSMD8 (IntAct/BioGRID) [PMID 21628461, 21767633, 22275368, 22863883, 22939629, 24811749 and 4 more]; PSMD9 (BioGRID) [PMID 26344197, 28539385, 33961781, 35831314]; PSME1 (BioGRID) [PMID 22939629, 35831314]; PSME2 (BioGRID) [PMID 22939629, 35831314]; PSME3 (IntAct/BioGRID) [PMID 22939629, 24811749]; PSME4 (BioGRID) [PMID 35271311]; PTCH1 (BioGRID) [PMID 26885983]; PTGES3L-AARSD1 (IntAct) [PMID 25036637]; PTPN2 (IntAct/BioGRID) [PMID 27880917, 28675297]; RAB5C (BioGRID) [PMID 26344197]; RAD21 (IntAct/BioGRID) [PMID 26186194, 28514442, 33961781].
PSMC2 interacts with RAD23A (IntAct/BioGRID/HPRD) [PMID 16712842, 16990800, 19013454, 23260144, 26344197]; RAD23B (IntAct/DIP/BioGRID/HPRD) [PMID 9490418, 16712842, 16990800, 22939629, 26344197, 27114451 and 2 more]; RANBP2 (HPRD) [PMID 17911097]; RCL1 (HPRD) [PMID 16990800]; REC8 (IntAct/BioGRID) [PMID 24981860]; RECQL4 (BioGRID) [PMID 29229926]; RELA (BioGRID) [PMID 26476452]; RIPK4 (BioGRID) [PMID 26972000]; RITA1 (BioGRID) [PMID 35701858]; RNF185 (BioGRID) [PMID 17558393]; RNF2 (BioGRID) [PMID 24457600]; RNF20 (IntAct) [PMID 19214193]; RNH1 (BioGRID) [PMID 35831314]; RPN1 (IntAct/BioGRID) [PMID 24811749, 26344197]; RPN2 (IntAct) [PMID 24811749]; RPS21 (BioGRID) [PMID 22863883]; RPS27A (DIP/BioGRID) [PMID 19581590, 35271311]; RPS6KB2 (BioGRID) [PMID 25324306]; RYBP (IntAct) [PMID 34316702]; SDHA (IntAct/BioGRID) [PMID 29128334]; SEC23A (BioGRID) [PMID 22939629]; SEM1 (IntAct/BioGRID) [PMID 15610744, 16239144, 24811749, 30479383, 35271311]; SEPTIN10 (BioGRID) [PMID 34079125]; SERF2 (HPRD) [PMID 14743216, 16990800, 17911097]; SFSWAP (BioGRID) [PMID 35831314].
PSMC2 interacts with SHMT2 (BioGRID) [PMID 22658674]; SIRT7 (BioGRID) [PMID 22586326]; SKIL (BIND/IntAct/BioGRID/HPRD) [PMID 15231748]; SLC16A11 (IntAct) [PMID 28666119]; SLC4A1AP (BioGRID) [PMID 35831314]; SMC1A (IntAct/BioGRID) [PMID 26186194, 28514442, 33961781]; SMC3 (IntAct/BioGRID) [PMID 26186194, 28514442, 33961781]; SNAI1 (BioGRID) [PMID 29331416]; SNRNP200 (IntAct/BioGRID) [PMID 22939629, 24811749]; SNRPD2 (BioGRID) [PMID 35831314]; SNW1 (IntAct/BioGRID) [PMID 20467437]; SOD1 (IntAct/BioGRID) [PMID 29128334]; SOX2 (BioGRID) [PMID 34732716]; SPAG9 (BioGRID) [PMID 35831314]; SPRTN (BioGRID) [PMID 23254330, 33567341]; SQSTM1 (BioGRID) [PMID 15340068, 31037147, 33545068]; SRPK1 (BioGRID) [PMID 35831314]; STIP1 (BioGRID) [PMID 33239621]; STUB1 (BioGRID) [PMID 32723828]; SUCLA2 (BioGRID) [PMID 26344197]; SYNE3 (BioGRID) [PMID 34079125]; TBP (BioGRID/HPRD) [PMID 11118327]; TGM2 (BioGRID) [PMID 35831314]; TIPARP (BioGRID) [PMID 35439318]; TJP2 (BioGRID) [PMID 35831314].
PSMC2 interacts with TMEM31 (BioGRID) [PMID 33961781]; TMEM41B (BioGRID) [PMID 30352685]; TMPO (BioGRID) [PMID 28902428]; TNIK (IntAct) [PMID 31413325]; TNIP2 (BioGRID) [PMID 27609421]; TNPO2 (BioGRID) [PMID 35831314]; TPM3 (BioGRID) [PMID 35831314]; TPM4 (BioGRID) [PMID 22939629]; TRAF6 (IntAct/DIP/BioGRID/HPRD) [PMID 14743216]; TRIM28 (BioGRID) [PMID 29955894]; TRIM5 (BioGRID) [PMID 22078707]; TRIM67 (BioGRID) [PMID 36215168]; TUBB (BioGRID) [PMID 22939629]; TXNIP (BioGRID) [PMID 29378950]; TXNL1 (BioGRID) [PMID 22863883]; U2AF2 (BioGRID) [PMID 35831314]; UBA52 (DIP) [PMID 19581590]; UBB (IntAct/DIP) [PMID 19581590, 30479383]; UBC (IntAct/DIP/BioGRID) [PMID 19581590, 24743594, 28190767, 33141564]; UBE2C (BioGRID) [PMID 20007692]; UBE2M (BioGRID) [PMID 28581483]; UBE2O (BioGRID) [PMID 36273042]; UBE2Q1 (BioGRID) [PMID 35831314]; UBE3A (BioGRID) [PMID 22645313, 29426014, 30257870]; UBE3C (BioGRID) [PMID 35271311].
PSMC2 interacts with UBLCP1 (IntAct/BioGRID) [PMID 27880917, 28539385]; UBQLN1 (BioGRID) [PMID 22939629, 26476452, 27114451]; UBQLN2 (IntAct/BioGRID) [PMID 24811749, 25666615, 27114451, 30442662]; UBQLN4 (BioGRID) [PMID 29666234]; UBR2 (BioGRID) [PMID 26344197]; UBR5 (BioGRID) [PMID 26344197]; UCHL5 (IntAct/BioGRID) [PMID 18922472, 19490896, 19615732, 22863883, 22939629, 26186194 and 4 more]; UFC1 (BioGRID) [PMID 22939629]; UFL1 (BioGRID) [PMID 32807901]; UNC45B (IntAct) [PMID 25036637]; UNC93B1 (IntAct/BioGRID) [PMID 30833792]; USP14 (IntAct/BioGRID) [PMID 19615732, 30425250, 31901637, 35271311]; USP15 (BioGRID) [PMID 28276505]; USP44 (BioGRID) [PMID 27880911]; USP9Y (IntAct) [PMID 19214193]; VBP1 (BioGRID) [PMID 22939629]; VCP (BioGRID) [PMID 35831314]; VIRMA (BioGRID) [PMID 29507755]; VPS26A (BioGRID) [PMID 22939629]; VTA1 (BioGRID) [PMID 35831314]; WDR5 (BioGRID) [PMID 33022573]; WWOX (BioGRID) [PMID 30619736]; XPO1 (BioGRID) [PMID 22939629]; YAF2 (BioGRID) [PMID 27684187]; YAP1 (BioGRID) [PMID 25796446].
PSMC2 interacts with YBX1 (BioGRID) [PMID 22939629]; YWHAH (BioGRID) [PMID 35831314]; ZCCHC8 (BioGRID) [PMID 22939629]; ZFAND2A (BioGRID) [PMID 33961781]; ZNF598 (BioGRID) [PMID 28685749]; ZRANB1 (BioGRID) [PMID 35944360].
PSMC2 is in a complex with ADRM1 (IntAct) [PMID 14681455, 19489727, 29636472]; PSMA1 (IntAct/CORUM) [PMID 11676531, 11812135, 14681455, 19489727, 29636472]; PSMA2 (IntAct/CORUM) [PMID 11676531, 11812135, 14681455, 19489727, 29636472]; PSMA3 (IntAct/CORUM) [PMID 11676531, 11812135, 14681455, 19489727, 29636472]; PSMA4 (IntAct/CORUM) [PMID 11676531, 11812135, 14681455, 19489727, 29636472]; PSMA5 (IntAct/CORUM) [PMID 11676531, 11812135, 14681455, 19489727, 29636472]; PSMA6 (IntAct/CORUM) [PMID 11676531, 11812135, 14681455, 19489727, 29636472]; PSMA7 (IntAct/CORUM) [PMID 11676531, 11812135, 14681455, 19489727, 29636472]; PSMB1 (IntAct/CORUM) [PMID 11676531, 11812135, 14681455, 19489727, 29636472]; PSMB2 (IntAct/CORUM) [PMID 11676531, 11812135, 14681455, 19489727, 29636472]; PSMB3 (IntAct/CORUM) [PMID 11676531, 11812135, 14681455, 19489727, 29636472]; PSMB4 (IntAct/CORUM) [PMID 11676531, 11812135, 14681455, 19489727, 29636472]; PSMB5 (IntAct/CORUM) [PMID 11676531, 11812135, 14681455, 19489727, 29636472]; PSMB6 (IntAct/CORUM) [PMID 11676531, 11812135, 14681455, 19489727, 29636472]; PSMB7 (IntAct/CORUM) [PMID 11676531, 11812135, 14681455, 19489727, 29636472]; PSMC1 (IntAct/CORUM) [PMID 9148964, 11676531, 11812135, 14681455, 19489727, 29636472]; PSMC3 (IntAct/CORUM) [PMID 9148964, 11676531, 11812135, 14681455, 19489727, 29636472]; PSMC4 (IntAct/CORUM) [PMID 9148964, 11676531, 11812135, 14681455, 19489727, 29636472]; PSMC5 (IntAct/CORUM) [PMID 9148964, 11676531, 11812135, 14681455, 19489727, 29636472]; PSMC6 (IntAct/CORUM) [PMID 9148964, 11676531, 11812135, 14681455, 19489727, 29636472]; PSMD1 (IntAct/CORUM) [PMID 9148964, 11676531, 14681455, 19489727, 29636472]; PSMD10 (CORUM) [PMID 9148964, 11676531]; PSMD11 (IntAct/CORUM) [PMID 9148964, 11676531, 14681455, 19489727, 29636472]; PSMD12 (IntAct/CORUM) [PMID 9148964, 11676531, 14681455, 19489727, 29636472]; PSMD13 (IntAct/CORUM) [PMID 9148964, 11676531, 11812135, 14681455, 19489727, 29636472].
PSMC2 is in a complex with PSMD14 (IntAct/CORUM) [PMID 9148964, 11676531, 14681455, 19489727, 29636472]; PSMD2 (IntAct/CORUM) [PMID 9148964, 11676531, 14681455, 19489727, 29636472]; PSMD3 (IntAct/CORUM) [PMID 9148964, 11676531, 14681455, 19489727, 29636472]; PSMD4 (IntAct/CORUM) [PMID 9148964, 11676531, 11812135, 14681455, 19489727, 29636472]; PSMD5 (CORUM) [PMID 9148964, 11676531]; PSMD6 (IntAct/CORUM) [PMID 9148964, 11676531, 14681455, 19489727, 29636472]; PSMD7 (IntAct/CORUM) [PMID 9148964, 11676531, 14681455, 19489727, 29636472]; PSMD8 (IntAct/CORUM) [PMID 9148964, 11676531, 14681455, 19489727, 29636472]; PSMD9 (CORUM) [PMID 9148964, 11676531]; PSME1 (CORUM) [PMID 11676531]; PSME2 (CORUM) [PMID 11676531]; SEM1 (IntAct) [PMID 14681455, 19489727, 29636472].